prespliceosome
Homo sapiens, Harmonizome dataset COMPARTMENTS Curated Protein Localization Evidence Scores

A spliceosomal complex that is formed by association of the 5' splice site and the branch point sequence with specific snRNPs. The prespliceosome includes many proteins in addition to those found in the bound snRNPs. Commitment to a given pair of 5' and 3' splice sites occurs at the time of prespliceosome formation. Prespliceosome complexes are not active for splicing, but are instead an early step in the assembly of a spliceosomal complex. (Gene Ontology, GO_0071010)

Set type: cellular component
Association: protein-cellular component associations by integrating evidence from manual literature curation
Measurement: association by literature curation

Genes (1):
- SNRPC (small nuclear ribonucleoprotein polypeptide C)
